Transcription factor: ZNF701 (zinc finger protein 701)
Species: Homo sapiens
Database: ChEA3 tissue library, ovary
Content: genes co-expressed with the factor in samples of this tissue

Co-expressed genes (300):
ZNF468, ZNF28, ZNF808, ZNF816, ZNF845, ZNF600, ZNF528, ZNF649, ZNF880, CAPZA2, ZNF160, TMEM50B, CTD-2245F17.3, ZNF525, ZNF626, PCNP, ZNF616, ZMYM6, MRPL42, MTERF1, SKIL, ZNF813, MYNN, ARPC5, CXADR,
FAM204A, HBP1, ZNF529, ZNF148, ZNF93, ZNF610, RO60, MIER1, LIN7C, ZNF836, MAT2B, ZNF543, ZNF420, DIPK2A, ARFIP1, TMEM59, CDC42, MAGT1, FNIP1, ZNF680, CARF, ZNF451, SRGAP2B, SYPL1, ZNF322,
ZMPSTE24, STK17B, ZNF268, GPBP1L1, TMEM33, MFSD8, SUGT1, ZNF708, ZNF765, MOB4, AP5M1, FASTKD2, ZNF681, ZNF140, SDHD, ZNF250, TOR1AIP2, SRP9, SLC30A7, ZNF614, DCUN1D1, PPP1CB, TTC39C, MORC3, ZNF606,
LMBRD1, TANK, SEC22A, TM9SF2, SLC25A40, ZNF800, NDUFB1, ZMYM1, SLC35A5, TMEM106B, STXBP3, CHD9, BLZF1, TMEM230, NDUFA5, OMA1, RNF13, CREB1, MEAF6, COP1, SCP2, KLHL28, DSG2, RBBP4, SNX16,
ZNF14, RBM7, CIBAR1, NIPSNAP3A, TPM3P9, RICTOR, RINT1, DPY19L4, STAG2, PPP2R5C, LAMTOR3, ZFX, BKGD, ANAPC16, C6orf62, G2E3, ZNF260, TIA1, PCMTD2, PSEN1, CPNE3, USP15, ATP6AP2, CCDC186, PCMTD1,
ZNF611, SAMD9, CD46, MOB1A, PEX13, ZNF506, GPR34, NCK1, ADD3, ZNF410, AHR, NCKAP1, RNF170, RAB21, SLC30A6, SSR1, CGRRF1, CD164, ZNF573, COXFA4, GLRX5, PTEN, ATP5PB, SMAD2, FPGT,
SRI, ITCH, BROX, CCNC, TMEM14A, TMED2, VCPIP1, KRIT1, AFTPH, TRIM59, ZNF107, FBXL3, PATJ, CACUL1, ZNF254, CEP70, GSKIP, CALM2, SLX4IP, DOK5, TMEM14B, ARMC8, CEPT1, RLF, THUMPD1,
ZBTB44, GABPA, C5orf15, TMEM68, H1-2, SF3B1, ZSCAN31, ZMYM4, ZFAND6, NPAT, CCNT2, ASAH1, ZDHHC20, ARL14EP, ELF2, THNSL1, VN1R85P, C3orf38, ZNF137P, SPAST, ZNF559, NIT2, PPEF2, LEPROT, SHOC2,
B2M, TMEM209, ANKRD18EP, ATL2, LZIC, ZNF253, VPS50, KATNBL1, TBL1XR1, SPCS1, ZNF16, TES, UBXN2B, ACVR2A, RP11-255H23.2, ZNF394, NDUFAF5, SCAI, TMEM67, CEP20, GGPS1, THAP5, FASTKD1, RNF138, SRSF3,
SMIM30, PPCS, TXNL1, OSBPL10, AZIN1, UBR2, ZNF737, XPO1, ANKRD49, TRUB1, ZNF571, PRELID3B, MARCHF7, CUL5, GORAB, PPA1, STEAP2, PLCG2, ZNF730, TMEM267, COMMD10, TMBIM6, TMBIM4, ZFR, PDCD10,
KLK8, ASNSD1, HCFC2, PYURF, BTF3L4, EPC1, SP3, RP2, AGO3, ZNF136, CRIPT, SELENOW, ST8SIA4, INIP, COMMD3, MSR1, MRPS10, TTC5, ZNF548, C4orf33, ELF1, STYX, ZBTB41, FOXN2, SYNJ2BP,
ZNF772, PPM1A, ARID5B, KLHL27, ZNF33A, RPS19, ZNF252P, ZIK1, PHIP, NRSN1, PLSCR1, NDUFA9, ARRDC3, RPS11, ZNF283, RAB18, IKZF5, GSTK1, LAMP2, TMEM128, TMEM35B, ATG5, FAM76A, ZNF441, SLC35A1
